Organism: Homo sapiens
Source: Enrichr library DisGeNET
Set type: genes associated with a disease
Resource: https://www.disgenet.org

Genes (1437):
AANAT, ABCB1, ABCB6, ABCC1, ABCG2, ABI1, ABL1, ACE, ACKR3, ACSL4, ACSL5, ACSS2, ADA, ADAM12, ADAM9, ADAMTS18, ADAR, ADAT2, ADGRG1, ADIPOR1, ADRA1A, ADRA2B, AFAP1-AS1, AFP, AGER,
AHNAK, AHR, AIM2, AJAP1, AKR1B10, AKR1E2, AKT1, AKT2, ALDH1A1, ALDH1A3, ALDH2, ALG2, ALK, ALKBH1, ALOX5, AMH, AMHR2, ANG, ANGPTL4, ANIB1, ANO1, ANP32A, ANXA1, ANXA6, APC,
APEX1, API5, APOB, APOBEC3A, APOBEC3B, APRT, AQP1, AR, ARF6, ARHGAP45, ARHGEF1, ARHGEF7, ARID1A, ARID1B, ARR3, AS3MT, ASIP, ASXL1, ATAD2, ATF2, ATF4, ATF5, ATG14, ATG7, ATM,
ATP2B1, ATR, AURKA, AXIN2, AXL, B2M, BACH2, BANF1, BAP1, BARD1, BAZ1B, BCAP29, BCAT1, BCL2, BCL6, BCR, BCYRN1, BDNF, BHLHE22, BIN1, BIRC6, BLACAT1, BLM, BMI1, BMP2,
BMP4, BMPR1A, BOK, BRAF, BRCA1, BRCA2, BRD2, BRD4, BRIP1, BRMS1, BRMS1L, BRS3, BSG, BTG1, BTG3, BTK, C1S, CA12, CA9, CABLES1, CAPN1, CAPNS1, CASC2, CASC9, CASP3,
CASR, CAT, CAV1, CBFA2T2, CBLL2, CBX3, CCAT1, CCAT2, CCDC116, CCK, CCL20, CCL28, CCL5, CCN3, CCND1, CCND2, CCND3, CCNE1, CCNF, CCR10, CCR4, CD164, CD19, CD24, CD247,
CD27, CD274, CD276, CD28, CD38, CD40, CD44, CD47, CD70, CD82, CDC25A, CDC42, CDC45, CDCA3, CDCA5, CDH1, CDK1, CDK2, CDK3, CDK4, CDK5, CDK6, CDK8, CDK9, CDKN1A,
CDKN1B, CDKN1C, CDKN2A, CDKN2B, CDKN2B-AS1, CDKN2C, CDKN3, CDO1, CDX2, CEACAM1, CEACAM3, CEACAM5, CEACAM7, CEMIP, CERT1, CETN1, CFC1, CFI, CFTR, CHAF1A, CHD1, CHD7, CHDH, CHEK1, CHEK2,
CHI3L1, CHM, CIP2A, CISD2, CISH, CITED2, CIZ1, CLDN1, CLDN2, CLDN3, CLOCK, CLSPN, CLU, CNOT12, COIL, COL11A2, COL13A1, COL4A1, COL5A2, COPS5, COPS6, CORO1A, CPEB1, CPEB2, CPEB4,
CR2, CRCP, CREB1, CREBBP, CRIPTO, CRIPTO3, CRKL, CRLF2, CRNDE, CRNKL1, CRP, CRYAB, CRYZ, CSF1R, CSF2, CSMD1, CSNK2A1, CTBP2, CTCFL, CTLA4, CTNNB1, CTSD, CTSS, CUL4A, CUL4B,
CUX1, CXADR, CXADRP1, CXCL12, CXCL17, CXCL8, CXCR4, CXCR6, CYLD, CYP1A1, CYP1B1, CYP24A1, CYP2A6, CYP2J2, CYP2R1, CYP3A5, CYTOR, DAPK1, DBR1, DCAF13, DCLK1, DCTN4, DCUN1D3, DDR1, DDX4,
DDX5, DDX53, DECR1, DEPDC1, DERL1, DHCR7, DHRS11, DHX33, DICER1, DKK1, DKK2, DKK3, DLC1, DMRT3, DNAJB8, DNAJC10, DNER, DNMT1, DOCK1, DOCK8, DPP4, DPYD, DRD2, DVL3, DYNC1H1,
E2F1, E2F4, EDNRA, EEF1B2P2, EFNA2, EGF, EGFR, EGLN3, EIF2AK2, EIF2B5, EIF3D, EIF4E, ELANE, ELOC, EMP2, EMP3, ENO1, ENOX2, ENPP2, EP300, EPAS1, EPCAM, EPHA1, EPHA2, EPHA3,
EPHA7, EPHB2, EPO, ERAP2, ERBB2, ERBB3, ERCC1, ERCC2, ERCC3, ERCC5, ERCC6, ERCC6L, ESR1, ESR2, ETS1, ETS2, ETV6, EWSR1, EYA4, EZH1, EZH2, F2R, F2RL1, F3, F8,
FADS1, FAM107B, FANCC, FANCD2, FAP, FAS, FASN, FAT1, FBXW7, FCGR1A, FCGR3A, FCGR3B, FEN1, FGD5, FGF1, FGF12, FGF19, FGFR1, FGFR2, FGFR3, FGFR4, FH, FHIT, FKBP2, FKBP5,
FLCN, FLI1, FLII, FLOT2, FLT3, FMN2, FMR1, FN1, FNDC3B, FOLR1, FOS, FOSL1, FOXA1, FOXC1, FOXK2, FOXM1, FOXO3, FOXP3, FOXQ1, FOXR2, FSD1, FSD1L, FST, FSTL1, FTO,
FUS, FUT4, FXR1, FZD7, G6PD, GABPA, GAD1, GAS5, GATA3, GC, GCKR, GDE1, GEN1, GGCT, GH1, GHR, GLI1, GLI3, GLIS3, GLO1, GLP1R, GNAS, GNL3, GNRH1, GPC3,
GPN1, GPN3, GPNMB, GPR42, GPR55, GPX2, GPX3, GREM1, GRHL1, GRHL2, GRHL3, GRN, GSN, GSTM2, GSTO1, GSTT1, GTF2H1, GTF2I, GTSE1, GZMM, H1-0, H2AX, HABP2, HAGH, HAVCR2,
HAX1, HBP1, HDAC1, HDAC3, HDAC5, HDAC9, HDGF, HEBP2, HEIH, HEMK2, HFE, HGF, HIF1A, HIF1AN, HIPK2, HMGA1, HMGA2, HMGB1, HMGB4, HMGCS2, HMGN5, HMOX1, HNF1A, HNF1A-AS1, HNF1B,
HNRNPA1, HNRNPA2B1, HNRNPC, HNRNPDL, HNRNPK, HOOK1, HOTAIR, HOTTIP, HOXA-AS2, HOXA11-AS, HOXA9, HOXA@, HOXB7, HPGDS, HRAS, HSD11B2, HSD17B1, HSD17B13, HSD17B7, HSF1, HSP90AA1, HSPA1A, HSPA1B, HSPA4, HSPA5,
HSPB1, HSPB2, HSPB3, HSPG2, HULC, ICMT, ICOS, ID1, IDH1, IDH2, IDO1, IFIH1, IFITM3, IFNA1, IFNA13, IFNB1, IFNG, IGF1, IGF1R, IGF2, IGFBP7, IGH, IKBKE, IL10, IL11,
IL13, IL15, IL17A, IL17B, IL17RB, IL18, IL1B, IL2, IL22, IL23R, IL24, IL25, IL2RA, IL32, IL33, IL4, IL4R, IL6, IL9, INPP4B, IQGAP1, IQGAP2, IQGAP3, IRF7, IRF8,
IRS1, ISG20, ITCH, ITGA2, ITGA3, ITGB3, ITGB4, ITK, ITPK1, JAK1, JAK2, JAK3, JARID2, KANK1, KARS1, KAT2B, KAT6A, KCNA3, KCNH1, KCNH2, KCNIP3, KDM1A, KDM4B, KDM5A, KDM6A,
KDM6B, KDR, KHDRBS1, KIF11, KIF1B, KIF26B, KIN, KISS1, KIT, KL, KLHL7, KLK3, KMT2A, KMT2B, KMT2D, KRAS, KRT14, KRT17, KRT19, KRT20, KRT5, LAG3, LAMA5, LAMC1, LAMC2,
LAMTOR5, LAPTM4B, LASP1, LATS2, LCN2, LDHA, LDLR, LEP, LETM1, LGALS1, LGALS3, LGALS3BP, LGALS7, LGALS7B, LGALS9, LGR5, LILRB1, LIN28A, LIN28B, LINC-ROR, LINC00092, LINC00328, LINC01194, LIPC, LOC102724594,
LOC110806263, LONP1, LPAR2, LRG1, LRP1B, LRP6, LTA4H, LTF, LUCAT1, LYN, LYPD1, LYPD3, MACC1, MACF1, MAGEA6, MAGEC2, MAGED1, MAK16, MALAT1, MAML3, MAP1LC3B, MAP2K1, MAP2K5, MAP2K7, MAP3K7,
MAP4K1, MAPK1, MAPK3, MAPK8, MARK2, MARS1, MAX, MBD2, MCL1, MCRS1, MDH1, MDM2, MDM4, ME1, MECP2, MEG3, MEIS1, MEN1, MERTK, MET, MFAP1, MGMT, MIAT, MICB, MIR106A,
MIR106B, MIR107, MIR1247, MIR125A, MIR130A, MIR132, MIR133B, MIR134, MIR137, MIR139, MIR140, MIR141, MIR143, MIR144, MIR145, MIR148A, MIR149, MIR150, MIR152, MIR155, MIR15A, MIR15B, MIR17HG, MIR181C, MIR182,
MIR183, MIR187, MIR191, MIR195, MIR196A2, MIR196B, MIR199A1, MIR199A2, MIR199B, MIR19A, MIR19B1, MIR200A, MIR200C, MIR202, MIR203A, MIR205, MIR206, MIR21, MIR210, MIR211, MIR212, MIR214, MIR217, MIR22, MIR221,
MIR223, MIR224, MIR23A, MIR25, MIR26B, MIR27A, MIR28, MIR296, MIR299, MIR29A, MIR29B1, MIR29B2, MIR29C, MIR302B, MIR30A, MIR30D, MIR31, MIR320A, MIR324, MIR330, MIR338, MIR342, MIR34A, MIR34B, MIR361,
MIR370, MIR375, MIR377, MIR382, MIR384, MIR409, MIR422A, MIR423, MIR424, MIR425, MIR429, MIR4435-2HG, MIR448, MIR4496, MIR449A, MIR451A, MIR452, MIR485, MIR489, MIR493, MIR495, MIR500A, MIR509-1, MIR511, MIR539,
MIR543, MIR590, MIR592, MIR597, MIR608, MIR613, MIR616, MIR630, MIR635, MIR646, MIR663A, MIR675, MIR874, MIR93, MIR944, MIR96, MITF, MLH1, MLLT11, MMP1, MMP2, MMP8, MMP9, MOK, MORC1,
MPHOSPH8, MPO, MPRIP, MRC1, MRC2, MRE11, MS4A1, MSH2, MSH3, MSH6, MSI1, MSI2, MSLN, MSRB3, MT-CO2, MTA1, MTCO2P12, MTDH, MTHFR, MTOR, MTR, MTSS1, MTUS1, MUC1, MUC16,
MUC4, MUL1, MUS81, MUTYH, MYB, MYBL2, MYC, MYD88, MYDGF, MYH9, MYOD1, NACC1, NAGLU, NAMPT, NANOG, NAPRT, NAT1, NAT10, NBN, NCOA3, NCR1, NDRG1, NDRG2, NDUFA13, NEAT1,
NEDD4, NEDD9, NEK6, NES, NET1, NEUROD1, NF1, NFE2L2, NHERF1, NIBAN3, NKX3-2, NMI, NMU, NOC2L, NOS2, NOS3, NOTCH1, NOX4, NOX5, NPB, NQO1, NR1H2, NR1H3, NR1H4, NR1I3,
NR3C1, NR4A3, NRAS, NRG1, NRP1, NSUN2, NT5C2, NT5E, NTMT1, NTN1, NTRK1, NTRK2, NTRK3, NUAK1, NUDT1, NUMB, NUP62, NUTM1, OCLN, OGG1, OIP5, OPN1LW, OPRM1, OSCP1, OSM,
OXCT1, PA2G4, PADI2, PAFAH1B1, PAK1, PALB2, PALM2AKAP2, PANDAR, PAQR3, PARD3, PARD3B, PARP1, PARP2, PATZ1, PAX5, PAX8, PAX9, PBK, PBRM1, PCA3, PCAT1, PCBP2, PCDH8, PCGF1, PCNA,
PCSK6, PDCD1, PDCD1LG2, PDCD4, PDCD6, PDE4A, PDIA3, PDLIM5, PDLIM7, PDPN, PDZK1IP1, PEBP1, PEDS1, PEDS1-UBE2V1, PER2, PFKFB4, PFKM, PFN2, PGF, PHB1, PHF21B, PHF8, PICART1, PIK3CA, PIK3CB,
PIK3CD, PIK3CG, PIK3R1, PIK3R2, PIM1, PIN1, PINK1, PIWIL1, PIWIL2, PIWIL4, PKLR, PKM, PLA2G1B, PLA2G4A, PLAAT4, PLAC1, PLAC8, PLAUR, PLB1, PLCB2, PLCE1, PLCG1, PLCL1, PLEK, PLEKHS1,
PLG, PLK1, PLK4, PLOD2, PLPP4, PLXNB1, PMAIP1, PMS2, PNO1, POLA1, POLK, POLR2E, PON1, POPDC1, POU4F3, POU5F1, PPARA, PPARD, PPARG, PPIG, PPIL1, PPP1R12C, PPP1R13B, PPP1R13L, PPP1R2C,
PPRC1, PRAME, PRC1, PRDM1, PRDM14, PRDM2, PREX1, PREX2, PRKAR1A, PRKD1, PRKDC, PRKN, PRL, PRMT1, PRMT5, PRNCR1, PROM1, PRRT2, PRSS8, PRX, PSEN1, PSG2, PSMD10, PSMD14, PTBP1,
PTCH1, PTCH2, PTEN, PTENP1, PTGDR, PTGES, PTGS2, PTH, PTK7, PTN, PTOV1, PTP4A3, PTPA, PTPN2, PTPN23, PTPRA, PTPRU, PTTG1, PTX3, PVT1, PXN, PYROXD2, QRSL1, RAB11FIP1, RAB1A,
RAB1B, RAB24, RAB37, RAB3D, RAB8A, RABGEF1, RABL3, RAC1, RACK1, RAD50, RAD51, RAD51C, RAD51D, RAD51L3-RFFL, RAD54B, RAF1, RAG1, RALA, RALBP1, RAP1A, RAP1GDS1, RARA, RASAL2, RASGRF1, RASGRP3,
RASSF1, RASSF10, RASSF6, RBFOX3, RBM38, RBMS3, RECQL4, REG1A, RELN, RET, RETN, REV3L, RGCC, RHOA, RICTOR, RINT1, RIOX2, RIPK3, RMRP, RNASE3, RNASEL, RNU1-4, ROR1, ROR2, ROS1,
RPL17, RPRD1B, RPS6KA3, RPSA, RRAS, RREB1, RSPO1, RSU1, RTN4, RTN4R, RUNDC3B, RUNX1, RUNX2, S100A1, S100A11, S100A6, S100A7, S100A8, S100A9, S100B, SAFB, SALL2, SALL4, SAMHD1, SATB1,
SCAF1, SCD, SCUBE2, SDC1, SDC2, SDF4, SDHA, SDHAF2, SDHB, SDHC, SDHD, SELE, SEMA3D, SEMA5B, SEMA6A, SERPINB3, SESN2, SET, SETBP1, SETD2, SF3B1, SF3B4, SFRP1, SFRP2, SGK1,
SGSM3, SHH, SHQ1, SIK3, SIN3B, SIRT1, SIRT2, SIRT3, SIRT4, SIRT6, SIX1, SKP2, SLC12A5, SLC1A5, SLC22A3, SLC25A1, SLC25A3, SLC2A1, SLC30A3, SLC3A2, SLC5A5, SLC7A11, SLC7A2, SLC7A5, SLC9A1,
SLFN11, SLIT2, SLU7, SMAD4, SMARCA1, SMARCA2, SMARCA4, SMARCB1, SMG1, SMIM10L2A, SMIM10L2B, SMR3B, SNAI1, SNAI2, SNCA, SND1, SNHG1, SNHG12, SNHG16, SNHG7, SNORD47, SNORD50A, SNORD50B, SNPH, SOAT1,
SOCS1, SOCS3, SOD2, SOS1, SOX10, SOX17, SOX2, SOX2-OT, SOX4, SOX7, SOX9, SP1, SPAG9, SPARC, SPATA2, SPG7, SPHK1, SPOP, SPP1, SPRY4-IT1, SQSTM1, SRC, SRF, SRPK1, SRPX2,
SRRM2, SRXN1, SRY, SS18, SST, SSTR4, STAT1, STAT3, STAT5A, STAT5B, STAT6, STC1, STING1, STIP1, STK11, STK33, STMN1, STOML2, STRA6, STS, STYK1, SUFU, SUGP1, SULT1A3, SUZ12,
SYK, SYNE3, SYTL2, TAC1, TACC3, TACSTD2, TAF8, TAFAZZIN, TAGLN2, TAM, TAS2R13, TBC1D9, TBK1, TBX1, TCF12, TCF3, TCF7L2, TCHP, TEAD4, TEK, TERF2IP, TERT, TET1, TET2, TEX19,
TF, TFCP2, TFE3, TFPI, TGFB1, TGFBI, TGIF1, TGM2, THBD, THBS1, TIE1, TIGIT, TIPARP, TIPE2, TIPE3, TKTL1, TLE1, TLR1, TLR3, TLR4, TMBIM4, TMEM127, TMEM88, TMPRSS2, TMPRSS4,
TNC, TNF, TNFAIP8, TNFRSF10A, TNFRSF12A, TNFRSF13B, TNFRSF13C, TNFRSF18, TNFRSF6B, TNFSF10, TNFSF11, TNFSF13B, TNFSF9, TNK2, TNKS, TNS1, TOP1, TOP2A, TP53, TP63, TPD52, TPI1, TPM2, TPM3, TPMT,
TPT1, TRAF2, TRAF4, TRAF6, TRBV20OR9-2, TRIB1, TRIB3, TRIM13, TRIM24, TRIM28, TRIM29, TRIM59, TRPM7, TRPS1, TRPV1, TSC1, TSC2, TSPAN12, TSPAN2, TSPO, TSPYL5, TTK, TUBA1B, TUBB3, TUG1,
TUSC2, TWIST1, TXN, TXNIP, TXNRD1, TYMS, TYRO3, TYRP1, U2AF1, UBAP2L, UBASH3B, UBE2B, UBE2C, UBE2S, UBE2V1, UBE3A, UBE4B, UBR5, UCA1, UCHL1, UCK2, UGT1A1, UHRF1, URGCP, USP14,
USP22, USP24, USP39, USP5, USP9X, UTRN, VASH2, VAV1, VCAN, VDR, VEGFA, VEPH1, VHL, VIM, VIP, VTCN1, VTI1A, VTRNA2-1, WAS, WDHD1, WDR62, WDR74, WDR77, WIPF1, WNK2,
WRAP53, WRN, WT1, XAB2, XIAP, XIST, XPO5, XPR1, XRCC1, XRCC2, YAP1, YBX1, YEATS4, YWHAE, YWHAZ, YY1, YY1AP1, ZBTB7C, ZC3HAV1, ZCCHC8, ZEB1, ZEB1-AS1, ZEB2, ZFAS1, ZFHX3,
ZFP36, ZFP82, ZFX, ZHX2, ZMYND8, ZNF253, ZNF300, ZNF436, ZNF569, ZNF629, ZNF763, ZNRF3

Gene set: Malignant Neoplasms
